# colony size: decreased

Organism: Saccharomyces cerevisiae S288C
Source: Saccharomyces Genome Database phenotype annotations

The size of colonies of cells growing on a solid substrate.

Genes whose perturbation gives this phenotype (20):
- ABF2 (DNA-binding protein ABF2): null, classical genetics, YPG + 0.1% glucose, reduction in the size of colonies derived from spores; restored to wt size in a abf2-Δ dpi34-Δ doubl PMID:37850632
- KCC4 (serine/threonine protein kinase): overexpression, classical genetics, moderate growth inhibition PMID:12773812
- MAP1 (methionine aminopeptidase MAP1): null, classical genetics PMID:1569059
- ATG1 (serine/threonine protein kinase ATG1): overexpression, classical genetics, nitrogen starvation PMID:17700056
- FLX1 (flavin adenine dinucleotide transporter FLX1): null, classical genetics PMID:29902190
- TOP1 (DNA topoisomerase 1): reduction of function, classical genetics, temperature (25°C) PMID:387719
- INP51 (phosphoinositide 5-phosphatase INP51): null, classical genetics, reduced temperature (22°C) PMID:9438131
- ATG32 (mitophagy protein ATG32): null, classical genetics, ethanol (10%), reduction in colony size in both null mutant and wt cells stressed with ethanol treatment, but the c PMID:33046676
- UPS1 (Ups1p): null, classical genetics PMID:37222845
- INP52 (phosphatidylinositol-3-/phosphoinositide 5-phosphatase INP52): null, classical genetics, reduced temperature (22°C) PMID:9438131
- GPA2 (guanine nucleotide-binding protein subunit alpha): activation, homozygous diploid PMID:9384580
- BIG1 (Big1p): null, classical genetics PMID:9545237
- TEL1 (DNA-binding protein kinase TEL1): overexpression, classical genetics, produce microcolonies with >4 cells or buds within 24 hours; 70% PMID:11707419
- ATG11 (autophagy protein ATG11): null, classical genetics, ethanol (10%), reduction in colony size in both null mutant and wt cells stressed with ethanol treatment, but the c PMID:33046676
- HXT2 (hexose transporter HXT2): null, classical genetics, plates contain low (0.05%) glucose PMID:2233722
- HHO1 (histone H1): null, classical genetics, reduction in average colony size with much heterogeneity PMID:36983497
- WHI2 (Whi2p): null, classical genetics PMID:19208759
- DUT1 (bifunctional dITP/dUTP diphosphatase): reduction of function, classical genetics PMID:16617146; reduction of function, classical genetics PMID:31647103
- SET1 (histone methyltransferase SET1): null, classical genetics, after 5-7 days colonies are wild type size PMID:9398665
- ARP4 (Arp4p): conditional, classical genetics, permissive temperature (28°C), reduction in average colony size with some heterogeneity PMID:36983497
